# Meckel syndrome 1

Organism: Rattus norvegicus
Source: Alliance of Genome Resources disease annotations
Evidence codes: IEA electronic annotation

A Meckel syndrome that has material basis in an autosomal recessive mutation of the MKS1 gene on chromosome 17q22.

Associated genes (1):
- Mks1 (MKS transition zone complex subunit 1): implicated via orthology, IEA based on MKS1 (Hsa)

Identifier: DOID:0070115
Synonyms: dysencephalia splachnocystica; dysencephalia splanchnocystica; Gruber syndrome; Meckel-Gruber syndrome, type 1; Meckel syndrome type 1; Meckel syndrome type1
Parent terms: is a Meckel syndrome; is a polycystic kidney disease; is a Encephalocele; is a Ciliary Motility Disorders
